nuclear DNA replication
Gallus gallus, Gene Ontology annotations

The DNA-dependent DNA replication that occurs in the nucleus of eukaryotic organisms as part of the cell cycle.

Identifier: GO:0033260
Synonyms: DNA replication involved in S phase; DNA replication involved in S-phase; nuclear cell cycle DNA replication
Parent terms: is a cell cycle DNA replication
Child terms with annotated genes: pre-replicative complex assembly involved in nuclear cell cycle DNA replication (1); telomere maintenance via semi-conservative replication (4); DNA replication preinitiation complex assembly (1); nuclear cell cycle DNA replication initiation (5); DNA strand elongation involved in nuclear cell cycle DNA replication (1); mitotic DNA replication (13)
Aspect: biological process
Evidence codes: IBA biological aspect of ancestor; IEA electronic annotation

Genes annotated directly (2):
- ATAD5 (ATPase family, AAA domain containing 5): involved in, IEA
- DONSON (downstream neighbor of SON): involved in, IBA

Further genes annotated to more specific terms (16):
BRCA2, CDT1, DNA2, GINS1, LIG1, MCM2, MCM3, MCM4, MCM6, PCNA, POLA1, RAD51, RECQL5, RTEL1, TK1, UPF1
